hepatoerythropoietic porphyria
Rattus norvegicus, Rat Genome Database disease ontology annotations

An autosomal recessive cutaneous porphyria that is due to a deficiency of UROPORPHYRINOGEN DECARBOXYLASE in both the LIVER and the BONE MARROW. Similar to PORPHYRIA CUTANEA TARDA, this disorder is caused by defects in the fifth enzyme in the 8-enzyme biosynthetic pathway of HEME, but is a homozygous enzyme deficiency with less than 10% of the normal enzyme activity. Cutaneous lesions are severe and mutilating.

Identifier: DOID:5230
Synonyms: erythrohepatic porphyria; erythrohepatic porphyrias; hepatoerythropoietic porphyrias
Parent terms: is a acute porphyria; is a Hepatic Porphyrias
Evidence codes: ISO sequence orthology

Genes annotated directly (1):
- Urod (uroporphyrinogen decarboxylase): ISO from ClinVar PMID:10980536
